positive regulation of MAPK cascade (GO:0043410)
Rattus norvegicus, miEAA, GO Annotations indirect mature

microRNAs (22):
rno-miR-150-5p, rno-miR-29c-3p, rno-miR-193b-3p, rno-miR-141-3p, rno-miR-320-3p, rno-miR-34a-5p, rno-miR-342-3p, rno-miR-292-5p, rno-miR-290, rno-miR-542-3p, rno-miR-30e-5p, rno-miR-378a-5p, rno-miR-206-3p, rno-miR-29b-3p, rno-miR-1-3p, rno-miR-200a-3p, rno-miR-378a-3p, rno-miR-133a-5p, rno-miR-214-3p, rno-miR-203a-3p, rno-miR-29a-3p, rno-miR-195-5p
